negative regulation of smooth muscle cell proliferation
Rattus norvegicus, Gene Ontology annotations

Any process that stops, prevents or reduces the rate or extent of smooth muscle cell proliferation.

Identifier: GO:0048662
Synonyms: down regulation of smooth muscle cell proliferation; down-regulation of smooth muscle cell proliferation; downregulation of smooth muscle cell proliferation; negative regulation of SMC proliferation
Parent terms: is a negative regulation of cell population proliferation; is a regulation of smooth muscle cell proliferation
Regulates: negatively regulates smooth muscle cell proliferation
Child terms with annotated genes: negative regulation of vascular associated smooth muscle cell proliferation (50)
Aspect: biological process
Evidence codes: IBA biological aspect of ancestor; IDA direct assay; IEA electronic annotation; IGI genetic interaction; IMP mutant phenotype; ISO sequence orthology; ISS sequence or structural similarity

Genes annotated directly (30):
- Ace2 (angiotensin converting enzyme 2): involved in, IMP PMID:20703229
- Apod (apolipoprotein D): involved in, ISS; ISO
- Apoe (apolipoprotein E): acts upstream of, ISO
- Cav1 (caveolin 1): involved in, IMP PMID:20828553
- Comt (catechol-O-methyltransferase): involved in, IMP PMID:11071850
- Esr1 (estrogen receptor 1): involved in, IMP PMID:22099601
- Esr2 (estrogen receptor 2): involved in, IMP PMID:22099601
- Hmox1 (heme oxygenase 1): involved in, IMP PMID:19885007; ISO
- Il15 (interleukin 15): involved in, IMP PMID:17667861
- Ilk (integrin-linked kinase): involved in, IMP PMID:18535176
- Klf4 (KLF transcription factor 4): involved in, IDA PMID:17659301; IMP PMID:19531492
- Mfn2 (mitofusin 2): involved in, IDA PMID:15322553
- Mir143 (microRNA 143): involved in, IMP (acts on population of aortic smooth muscle cell) PMID:19578358
- Mir145 (microRNA 145): involved in, IDA (acts on population of aortic smooth muscle cell; part of cellular response to platelet-derived growth factor stimulus) PMID:19578358
- Ndrg2 (NDRG family member 2): acts upstream of or within, ISO
- Nos3 (nitric oxide synthase 3): acts upstream of or within, ISO | involved in, IMP PMID:12388111; IMP PMID:14871555; IEA
- Nppb (natriuretic peptide B): involved in, IDA PMID:19104909
- Npr1 (natriuretic peptide receptor 1): involved in, IMP PMID:19104909
- Npr3 (natriuretic peptide receptor 3): involved in, IMP PMID:21457229
- Pik3r1 (phosphoinositide-3-kinase regulatory subunit 1): involved in, IMP PMID:19783773
- Ppard (peroxisome proliferator-activated receptor delta): involved in, IDA PMID:18585719
- Pparg (peroxisome proliferator-activated receptor gamma): acts upstream of, IGI with UniProtKB:P31240 (occurs in smooth muscle cell of the pulmonary artery; part of cellular response to platelet-derived growth factor stimulus) PMID:28867608; ISO | involved in, IEA
- Ppargc1a (PPARG coactivator 1 alpha): acts upstream of, ISO | involved in, IMP PMID:19142226
- Ptgir (prostaglandin I2 receptor): involved in, IBA; IEA; ISO
- Ptgis (prostaglandin I2 synthase): involved in, IMP PMID:10073980
- Ralbp1 (ralA binding protein 1): involved in, IMP PMID:16648138
- Sf1 (splicing factor 1): involved in, IMP PMID:11748220
- Tp53 (tumor protein p53): involved in, IMP PMID:17659301
- Vip (vasoactive intestinal peptide): involved in, IMP PMID:20452385
- Vipr2 (vasoactive intestinal peptide receptor 2): involved in, IMP PMID:20452385

Genes annotated directly: involved in, IEA; ISO (4):
Tnfaip3 Ctnnbip1 Igfbp5 Il12b

Genes annotated directly: involved in, ISO (9):
- Aif1 (allograft inflammatory factor 1)
- Ang (angiogenin)
- Bmp2 (bone morphogenetic protein 2)
- Bmpr2 (bone morphogenetic protein receptor type 2)
- Ifng (interferon gamma)
- Igfbp3 (insulin-like growth factor binding protein 3)
- Il12a (interleukin 12A)
- Ndrg4 (NDRG family member 4)
- Trib1 (tribbles pseudokinase 1)

Further genes annotated to more specific terms (46):
Adipoq, Apln, Cdkn1a, Cdkn1b, Cnn1, Drd4, Efemp2, Gna12, Gna13, Gper1, Gstp1, Il10, Mef2c, Mir1, Mir125a, Mir133a1, Mir137, Mir140, Mir182, Mir185, Mir1a-1, Mir214, Mir223, Mir322, Mir322-2,
Mir339, Mir34a, Mir3582, Mir503, Mir503-2, Mir665, Mir96, Mirlet7g, Myocd, Park7, Pdcd4, Prkg1, Pten, Rgs5, Rhoa, S1pr2, Sod2, Tafa5, Tgfb3, Timp3, Tpm1
